Organism: Xenopus laevis
Source: Alliance of Genome Resources disease annotations
Evidence codes: IEA electronic annotation

Associated genes (2):
- nek1.L (NIMA-related kinase 1 L homeolog): implicated via orthology, IEA based on NEK1 (Hsa)
- nek1.S (NIMA-related kinase 1 S homeolog): implicated via orthology, IEA based on NEK1 (Hsa)

Disease: orofaciodigital syndrome II
An orofaciodigital syndrome that is characterized by cleft lip/palate, lobulated tongue with nodules, dental anomalies including tooth agenesis, maxillary hypoplasia, conductive hearing loss, and poly-, syn-, and brachydactyly that has material basis in compound heterozygous mutation in the NEK1 gene on chromosome 4q33.
Identifier: DOID:0060959
Synonyms: Mohr Syndrome; Oral-facial-digital syndrome, type 2; Oral Facial Digital Syndrome, Type II; orofaciodigital syndrome 2
Parent terms: is a autosomal recessive disease; is a orofaciodigital syndrome
